# ZNF770 (zinc finger protein 770)

Organism: Homo sapiens
Source: ChEA3 tissue library, pancreas
Content: genes co-expressed with the factor in samples of this tissue

Co-expressed genes (300):
FAM8A1, G3BP2, LYSMD3, ZBTB33, TAF13, CHUK, SLC39A6, ZNF697, KLHL2, KIF3B, NCKAP1, MTNAP1, MARCHF7, CGGBP1, ZNF420, SPIN1, MIER3, CLCN3, MFAP3, CSDE1, TM9SF3, FEM1B, EXOC5, API5, PRRC1,
ZNF112, DCLRE1A, FBXL17, TRAPPC8, BTRC, USP7, MTMR6, POLR2B, SOCS4, NMD3, CLTC, WDR47, TNKS2, KLHL9, MKLN1, PPP1CB, SLC25A46, UBQLN1, CUL3, FBXW11, RAB14, ARL8B, ZFYVE9, RRM2B, AP1AR,
LRP12, SGPP1, NUDT12, SLC22A15, BBS10, TRIM23, RBBP5, ZBTB6, TMED7, RPRD1A, SPTY2D1, STXBP5, TMEM167A, TBC1D23, TMTC3, RYBP, PJA2, LIG4, GTF2A1, TMX3, KLHDC10, CASD1, ZBTB41, SMAD4, COPB1,
CAPN7, YTHDF3, RAD23B, SMARCA5, UBE3C, SOCS5, TMED5, ZNRF2, RANBP6, FBXO3, VPS54, TRUB1, ELOVL4, PTPN11, EFR3A, SPOPL, RIMOC1, TRIM37, ZNF322, UBR3, METTL16, DDX6, ZHX1, CAND1, ATP6V1A,
BMI1, DCTN4, ZMPSTE24, ASB7, TWF1, STT3B, ECPAS, MORF4L1, ACTR8, SUCO, EXOC2, RAD17, PDIK1L, TMEM263, NR3C1, CCDC47, PAFAH1B1, LMAN1, RNF6, FBXO28, GTF3C4, PPP3CB, SACM1L, CANX, TRMT1L,
ARFIP1, COPS2, RB1, PLAA, ELMOD2, LMBRD2, NUS1, ZNF24, LAMP2, PAPOLA, GZF1, SMIM13, ATP7A, EFL1, FYTTD1, DDX3X, CLDN12, SCYL2, SC5D, CDC50A, KLHL12, USO1, VAT1L, GRPEL2, CNKSR2,
TOP2B, GOLPH3, COPB2, ZNF354C, BLTP3B, CPNE3, ATP2C1, MMGT1, TIGD2, RCBTB1, ATP6V1C1, KBTBD7, IFT70A, ZMYND11, ATF2, ARCN1, MEGF9, EPRS1, GFPT1, ZDHHC2, FHIP2A, PPM1E, ATP13A3, TNPO1, DDX1,
DYRK3, TEX2, WASHC4, SEC22B, SLC9A6, LNPK, UNC119B, THAP9, SLC35D1, CMTM4, HSDL1, PLEKHB2, PM20D2, PPP1R15B, ARL6, PLRG1, AKAP11, PPM1B, WDR82, ZNF317, USP38, RADX, CPD, ARPP19, PHTF2,
NRAS, ATP6V1B2, EPM2A, PANK3, GOLT1B, QNG1, NAA30, RAB3GAP1, XPR1, UBE2K, BTBD1, CCNT1, AQR, EIF4B, OR2C3, SCARB2, GOPC, METTL14, PIK3R4, INTS14, ZNF664, KIDINS220, SGMS2, SRP54, RP11-835E18.4,
HS2ST1, ETNK1, UFL1, RP11-463D19.2, RTL6, AP4E1, PPP1R8, SERINC1, SBNO1, RANBP2, DIP2B, ZNF518B, NSF, NPTN, UHMK1, UBE4A, PPP1R3D, RAB11FIP2, PPP2CB, PTAR1, ZFP92, AP5M1, FBXO30, PUM2, IPMK,
PPP4R3B, MIOS, SELENOI, EDEM1, SOCS6, MANEA, ABCD3, INPP5F, RMND5A, SPTLC1, DHX40, OSBP, CERS6, NAP1L2, ACBD3, ANKRD13C, NAA35, FBXO11, NUP58, EDEM3, HMG20A, C5orf24, WSB2, DMXL1, GCC1,
KAT14, SLC30A6, SPART, PIGN, SYT4, RNF2, SIRT1, NRDC, GNS, TDP2, DHX15, ATRN, TMEM65, ETV3, SCAMP1, CMTR2, GNA13, CREBL2, DYNLL2, DPH3, SLC30A9, CDC42, RPS6KC1, RAB3GAP2, HOOK1
